Relations of Homo sapiens PNPLA8 in curated interaction databases, through Pathway Commons

PNPLA8 interacts with AARS2 (BioGRID) [PMID 34079125]; ACAD9 (BioGRID) [PMID 32877691]; AGPS (BioGRID) [PMID 34079125]; ASXL2 (BioGRID) [PMID 26496610]; BAG6 (IntAct/BioGRID) [PMID 26496610]; BIRC3 (BioGRID) [PMID 30948266]; CAT (IntAct/BioGRID) [PMID 29568061]; CCDC90B (BioGRID) [PMID 32877691]; CCT5 (IntAct/BioGRID) [PMID 30021884]; CIT (BioGRID) [PMID 31586073]; CLPP (BioGRID) [PMID 32628020]; COX8A (BioGRID) [PMID 34079125]; CS (BioGRID) [PMID 32877691, 34079125]; DNAJC15 (BioGRID) [PMID 33957083]; ESR2 (BioGRID) [PMID 29509190]; GATD3 (BioGRID) [PMID 32877691]; GFM1 (BioGRID) [PMID 32877691]; H2AP (BioGRID) [PMID 33961781]; HINT2 (BioGRID) [PMID 32877691]; HNRNPD (IntAct/BioGRID) [PMID 26496610]; KAT6A (IntAct/BioGRID) [PMID 26496610]; LONP1 (BioGRID) [PMID 32877691]; MAPT (BioGRID) [PMID 36634849]; MCUB (BioGRID) [PMID 32877691]; MDH2 (BioGRID) [PMID 32877691].
PNPLA8 interacts with METTL17 (BioGRID) [PMID 32877691]; MRPS26 (BioGRID) [PMID 32877691]; MTIF2 (BioGRID) [PMID 32877691]; MTIF3 (BioGRID) [PMID 32877691]; MTNAP1 (BioGRID) [PMID 32877691]; MTRES1 (BioGRID) [PMID 32877691]; PDHA1 (BioGRID) [PMID 34079125]; PIPSL (BioGRID) [PMID 33961781]; PLK4 (IntAct/BioGRID) [PMID 26496610]; PMPCA (BioGRID) [PMID 32877691]; PMPCB (BioGRID) [PMID 32877691]; PRC1 (BioGRID) [PMID 31586073]; RHOG (BioGRID) [PMID 31871319]; S100P (BioGRID) [PMID 33961781]; SGTB (IntAct/BioGRID) [PMID 26496610]; SIN3B (IntAct/BioGRID) [PMID 26496610]; SSBP1 (BioGRID) [PMID 32877691]; SURF1 (BioGRID) [PMID 32877691]; SYNCRIP (IntAct/BioGRID) [PMID 26496610]; TBRG4 (BioGRID) [PMID 32877691]; TMEM70 (BioGRID) [PMID 32877691]; TRAP1 (BioGRID) [PMID 34079125]; TRIM67 (BioGRID) [PMID 36215168]; TRUB2 (BioGRID) [PMID 32877691]; TSFM (BioGRID) [PMID 32877691].
PNPLA8 interacts with TUFM (BioGRID) [PMID 32877691].